Organism: Caenorhabditis elegans
Source: Gene Ontology annotations
Aspect: molecular function
Evidence codes: IBA biological aspect of ancestor

Genes annotated directly (1):
- fahd-1 (Oxaloacetate tautomerase fahd-1, mitochondrial): enables, IBA

GO term: acetylpyruvate hydrolase activity
Catalysis of the reaction: acetylpyruvate + H2O = acetate + H+ + pyruvate.
Identifier: GO:0018773
Parent terms: is a hydrolase activity, acting on carbon-carbon bonds, in ketonic substances
